# RHO GTPases Activate WASPs And WAVEs R-HSA-5663213

Organism: Homo sapiens
Source: Enrichr library Reactome 2022
Set type: genes taking part in a curated pathway
Resource: https://reactome.org/download-data

Genes (36):
- WIPF2 (WAS/WASL interacting protein family member 2)
- NCKAP1 (NCK associated protein 1)
- ARPC1A (actin related protein 2/3 complex subunit 1A)
- BTK (Bruton tyrosine kinase)
- CYFIP2 (cytoplasmic FMR1 interacting protein 2)
- WAS (WASP actin nucleation promoting factor)
- ARPC2 (actin related protein 2/3 complex subunit 2)
- ARPC4-TTLL3 (ARPC4-TTLL3 readthrough)
- WASF1 (WASP family member 1)
- MAPK1 (mitogen-activated protein kinase 1)
- ARPC3 (actin related protein 2/3 complex subunit 3)
- GRB2 (growth factor receptor bound protein 2)
- ABI1 (abl interactor 1)
- WIPF3 (WAS/WASL interacting protein family member 3)
- WASF3 (WASP family member 3)
- ACTR2 (actin related protein 2)
- WASL (WASP like actin nucleation promoting factor)
- NCKAP1L (NCK associated protein 1 like)
- CYFIP1 (cytoplasmic FMR1 interacting protein 1)
- ABI2 (abl interactor 2)
- POTEF (POTE ankyrin domain family member F)
- PTK2 (protein tyrosine kinase 2)
- WASF2 (WASP family member 2)
- ARPC1B (actin related protein 2/3 complex subunit 1B)
- ACTG1 (actin gamma 1)
- CDC42 (cell division cycle 42)
- MAPK3 (mitogen-activated protein kinase 3)
- ABL1 (ABL proto-oncogene 1, non-receptor tyrosine kinase)
- ARPC5 (actin related protein 2/3 complex subunit 5)
- BAIAP2 (BAR/IMD domain containing adaptor protein 2)
- ACTR3 (actin related protein 3)
- RNASE1 (ribonuclease A family member 1, pancreatic)
- NCKIPSD (NCK interacting protein with SH3 domain)
- WIPF1 (WAS/WASL interacting protein family member 1)
- NCK1 (NCK adaptor protein 1)
- BRK1 (BRICK1 subunit of SCAR/WAVE actin nucleating complex)
